extrinsic component of endoplasmic reticulum membrane
Drosophila melanogaster, Gene Ontology annotations

The component of the endoplasmic reticulum membrane consisting of gene products and protein complexes that are loosely bound to one of its surfaces, but not integrated into the hydrophobic region.

Identifier: GO:0042406
Synonyms: extrinsic to ER membrane
Parent terms: is a extrinsic component of organelle membrane; part of endoplasmic reticulum membrane
Aspect: cellular component
Evidence codes: IDA direct assay; IEA electronic annotation

Genes annotated directly (1):
- nero (nero): located in, IDA PMID:19546244; IEA
